PMC10286822-DataSheet 1.pdf-0-ATM ATM
Homo sapiens, Enrichr library Rummagene kinases

Study: PMC10286822
Set type: gene sets mined from supplementary tables of open-access papers
Resource: https://rummagene.com/

Genes (11):
- CCND1 (cyclin D1)
- CDK4 (cyclin dependent kinase 4)
- DAXX (death domain associated protein)
- EZH2 (enhancer of zeste 2 polycomb repressive complex 2 subunit)
- FGFR2 (fibroblast growth factor receptor 2)
- KIT (KIT proto-oncogene, receptor tyrosine kinase)
- MLH1 (mutL homolog 1)
- NBN (nibrin)
- RAF1 (Raf-1 proto-oncogene, serine/threonine kinase)
- SMO (smoothened, frizzled class receptor)
- VHL (von Hippel-Lindau tumor suppressor)
